SMARCE1
Homo sapiens, miEAA, miRTarBase mature

microRNAs (48):
- hsa-miR-103a-3p
- hsa-miR-107
- hsa-miR-1184
- hsa-miR-1205
- hsa-miR-1256
- hsa-miR-1260b
- hsa-miR-1266-5p
- hsa-miR-155-5p
- hsa-miR-17-3p
- hsa-miR-196a-3p
- hsa-miR-26b-5p
- hsa-miR-30c-5p
- hsa-miR-3158-5p
- hsa-miR-3160-3p
- hsa-miR-3182
- hsa-miR-3183
- hsa-miR-328-3p
- hsa-miR-376a-2-5p
- hsa-miR-376a-5p
- hsa-miR-3910
- hsa-miR-4476
- hsa-miR-4487
- hsa-miR-4490
- hsa-miR-4518
- hsa-miR-4667-3p
- hsa-miR-4684-5p
- hsa-miR-4691-5p
- hsa-miR-4723-3p
- hsa-miR-4774-5p
- hsa-miR-516a-3p
- hsa-miR-516b-3p
- hsa-miR-5193
- hsa-miR-520f-5p
- hsa-miR-544a
- hsa-miR-5571-5p
- hsa-miR-558
- hsa-miR-605-3p
- hsa-miR-6749-3p
- hsa-miR-6769b-3p
- hsa-miR-6792-3p
- hsa-miR-6795-3p
- hsa-miR-6870-3p
- hsa-miR-6876-5p
- hsa-miR-6887-3p
- hsa-miR-7110-3p
- hsa-miR-7111-3p
- hsa-miR-7162-5p
- hsa-miR-8065
